Gene set: L-amino Acid Metabolic Process (GO:0170033)
Species: Homo sapiens
Database: Enrichr library GO Biological Process 2026
Set type: genes annotated to a Gene Ontology biological process
Resource: http://www.geneontology.org/

Genes (33):
- SIRT4 (sirtuin 4)
- SERINC5 (serine incorporator 5)
- EGLN2 (egl-9 family hypoxia inducible factor 2)
- RIMKLB (ribosomal modification protein rimK like family member B)
- CTH (cystathionine gamma-lyase)
- TTC36 (tetratricopeptide repeat domain 36)
- SRR (serine racemase)
- GLYATL1 (glycine-N-acyltransferase like 1)
- RIMKLA (ribosomal modification protein rimK like family member A)
- CBS (cystathionine beta-synthase)
- MSRA (methionine sulfoxide reductase A)
- CAD (carbamoyl-phosphate synthetase 2, aspartate transcarbamylase, and dihydroorotase)
- PSPH (phosphoserine phosphatase)
- PRODH (proline dehydrogenase 1)
- NIT2 (nitrilase family member 2)
- GAD1 (glutamate decarboxylase 1)
- SHMT1 (serine hydroxymethyltransferase 1)
- SMS (spermine synthase)
- UCP2 (uncoupling protein 2)
- SERINC3 (serine incorporator 3)
- THAP4 (THAP domain containing 4)
- ASPG (asparaginase)
- GAD2 (glutamate decarboxylase 2)
- ATP7A (ATPase copper transporting alpha)
- CPS1 (carbamoyl-phosphate synthase 1)
- ALDH4A1 (aldehyde dehydrogenase 4 family member A1)
- IYD (iodotyrosine deiodinase)
- ASPNAT (aspartate N-acetyltransferase)
- GLYATL1B (glycine-N-acyltransferase like 1B)
- P4HB (prolyl 4-hydroxylase subunit beta)
- SHMT2 (serine hydroxymethyltransferase 2)
- ADI1 (acireductone dioxygenase 1)
- GLUD1 (glutamate dehydrogenase 1)
